GO term: intracellularly phosphatidylinositol-3,5-bisphosphate-gated monatomic cation channel activity
Species: Mus musculus
Database: Gene Ontology annotations
Description: Enables the transmembrane transfer of cations by a channel that opens when phosphatidylinositol-3,5-bisphosphate has been bound by the channel complex or one of its constituent parts.
Identifier: GO:0097682
Synonyms: intracellular phosphatidylinositol-3,5-bisphosphate-sensitive monatomic cation channel activity
Parent terms: is a intracellularly ligand-gated monoatomic ion channel activity; is a ligand-gated monoatomic cation channel activity
Aspect: molecular function
Evidence codes: IBA biological aspect of ancestor; IDA direct assay; IEA electronic annotation; ISO sequence orthology; ISS sequence or structural similarity

Genes annotated directly (3):
- Mcoln1 (mucolipin 1): enables, IDA PMID:29019981
- Tpcn1 (two pore channel 1): enables, IDA PMID:24776928; ISS; IEA; ISO
- Tpcn2 (two pore segment channel 2): enables, ISS; IBA; IEA; ISO
